CDX4 (caudal type homeobox 4)
Homo sapiens, ChEA3 tissue library, upper GI

Content: genes co-expressed with the factor in samples of this tissue

Co-expressed genes (300):
OR5D2P, DNM1P30, RP4-801G22.3, RP11-811O14.1, ZNF123P, MAS1LP2, RP4-813F11.3, OR10D4P, AC002523.1, RP11-813B8.1, GXYLT1P1, RP11-655M14.4, PPBPP1, TRBV5-5, RP13-77O11.12, MTND1P26, RPL35AP12, RP11-402D21.3, OR6P1, OR56B3P, AP000351.4, AC003958.6, RP11-163O19.3, MTND5P22, COX6CP5,
PRLH, IMP3P2, OR2J1, CTB-161J7.2, RP11-59O2.1, SLC20A1P2, KRTAP10-3, RP11-1081L13.5, CHCHD3P2, DEFB117, OR52J3, OR56A3, RNASE8, RP11-496I2.7, RP4-614C10.5, RP11-421N10.1, KRTAP19-8, BNIP3P31, AC005042.3, SAGE3P, MTCO2P4, LL22NC03-23C6.15, NANOGP3, RP5-865E18.2, TRBV5-7,
RP11-361F19.1, MSX2P1, RP11-408E5.6, RP11-402P6.5, OR4K3, RP11-790I12.4, VN1R33P, STMN1P2, RP11-822E23.5, OR4L1, SDCBP2P1, AL121578.5, KRTAP9-1, IFNA14, PGBD4P6, IGLVIV-53, NDUFS5P4, NPAP1P7, RP11-157E21.2, RP11-432M8.16, YWHAEP2, ZNF114P1, RP11-635O16.1, RP11-215I16.1, RP11-8L8.1,
OR4D9, RP5-1121H13.1, RP11-1109M24.15, OR5D15P, RP11-371E8.2, OR4K6P, AC009237.4, MEMO1P5, MTND4P18, OPN1MW, NDUFA5P8, CTD-2014N11.3, AC114755.5, CTD-2557P19.4, OR11H12, EEF1A1P37, OR7E115P, RP11-248E9.4, AC037482.2, REXO1L2P, VN1R4, OR7E163P, OR7D4, MTND1P28, RP11-366M4.8,
KRTAP15-1, RPS29P26, RP11-723C11.2, OR7A3P, RP11-336N8.4, DUX4L25, AC112220.2, DEFB107A, DPPA5P4, OR4A50P, RP11-710N8.3, AC009969.1, AP000351.1, RP11-408E5.8, RP11-707M1.7, SUB1P2, TP53TG3HP, AC127391.3, MTND5P41, OR5AS1, REXO1L11P, RP3-389A20.2, IFNA22P, CH17-60O17.1, OR13C6P,
CTD-2195M15.1, PRAMEF22, CH17-60O17.6, GRAMD4P4, MTATP6P31, PTP4A1P5, REXO1L6P, RP11-492M19.3, VN1R104P, RP11-19N8.6, CTD-3093M3.1, RP11-485B17.3, USP24P1, RP5-937E21.1, ST6GALNAC2P1, RARRES2P9, RP11-46D6.5, AC006133.7, AC016696.1, ARAFP2, BNIP3P7, BTG4P1, CDY18P, CHMP1AP1, CST2P1,
CTD-2267G17.2, CTD-3073N11.5, DKKL1P1, ELL2P4, GARIN3P1, FEM1AP3, GS1-466O4.2, GS1-466O4.3, HNRNPDLP1, IGKV2OR2-7, IGKV2OR2-7D, IGLCOR22-1, IGLV3-7, KRTAP20-1, KRTAP6-2, MAGEA7P, MED13P1, MLECP1, MRPL50P1, MRPS5P3, MTCYBP20, MTND2P20, OR1M4P, OR2BH1P, OR2T29,
OR4K4P, OR4T1P, OR4X7P, OR5A2, OR5H15, OR5L2, OR5M10, OR5M5P, RBMY3AP, RP11-103C3.2, RP11-108F14.1, RP11-13L2.1, RP11-147B8.2, RP11-244B22.7, RP11-281H11.2, RP11-285A15.1, RP11-309H21.4, RP11-338I24.1, RP11-341A22.1, RP11-366N18.2, RP11-405P11.1, RP11-475F14.1, RP11-500G9.1, RP11-575N15.1, RP11-651H2.1,
RP11-73B8.3, RP11-74M13.3, RP11-782K4.1, RP11-822P1.1, RP3-393B19.1, RPL30P6, S100A7P3, SNRPEP8, SRGNP1, SS18L2P2, ELOCP9, TRAPPC2P10, TRAPPC2P9, TRAV11, TSPY17P, TSPY20P, TSPY23P, VN1R32P, VN1R64P, VN1R65P, WBP1LP5, WI2-88277B6.1, ZNF646P1, VN1R68P, AB019438.66,
ABC8-43014700C16.1, ABC9-43961700F1.1, ABHD17AP7, ABHD17AP8, AC002486.3, AC004386.3, AC005042.1, AC005609.2, AC006328.1, AC006335.10, AC006335.6, AC006366.3, AC006499.9, AC006989.2, AC007064.29, AC007274.5, AC007322.3, AC007322.5, AC007742.3, AC007967.2, AC008622.1, AC008641.1, AC008984.5, AC009121.1, LINC03052,
AC009892.2, AC010086.5, AC010141.1, AC010141.4, AC010141.8, AC010518.2, AC010518.3, AC011380.1, AC012005.2, AC012363.1, AC013269.5, AC016734.1, AC018902.1, AC022210.1, AC023274.4, AC024361.1, AC026449.1, AC027124.3, AC055866.1, AC062016.1, AC069499.1, AC073130.2, AC073987.2, AC074033.1, AC078974.2,
AC080002.1, AC083939.1, AC091069.1, AC091304.1, AC092628.3, AC097499.2, AC098784.1, AC103563.6, AC104581.1, AC105009.1, AC107399.1, AC126407.1, AC133104.2, AC137527.2, AC137675.1, AC151960.1, AC226150.3, AE000659.41, AF196972.10, AF228730.5, AKIRIN2P1, AL049872.1, AL135842.1, AL138751.1, AL158839.1
